Set: familial mediterranean fever;
Species: Homo sapiens
Database: Harmonizome dataset GAD Gene-Disease Associations
Description: A hypersensitivity reaction type II disease characterized by recurrent episodes of fever and acute inflammation of the membranes lining the abdomen, joints and lungs; caused by mutations in the MEFV gene, which encodes the protein pyrin. (Human Disease Ontology, DOID_2987)
Set type: disease
Association: gene-disease associations curated from genetic association studies
Measurement: genetic association by data aggregation from genome-wide association and other genetic association studies

Genes (19):
- KIR2DL1 (killer cell immunoglobulin like receptor, two Ig domains and long cytoplasmic tail 1)
- KIR2DL2 (killer cell immunoglobulin like receptor, two Ig domains and long cytoplasmic tail 2)
- KIR2DL3 (killer cell immunoglobulin like receptor, two Ig domains and long cytoplasmic tail 3)
- KIR2DL4 (killer cell immunoglobulin like receptor, two Ig domains and long cytoplasmic tail 4)
- KIR2DL5A (killer cell immunoglobulin like receptor, two Ig domains and long cytoplasmic tail 5A)
- KIR2DP1 (killer cell immunoglobulin like receptor, two Ig domains pseudogene 1)
- KIR2DS1 (killer cell immunoglobulin like receptor, two Ig domains and short cytoplasmic tail 1)
- KIR2DS2 (killer cell immunoglobulin like receptor, two Ig domains and short cytoplasmic tail 2)
- KIR2DS3 (killer cell immunoglobulin like receptor, two Ig domains and short cytoplasmic tail 3)
- KIR2DS4 (killer cell immunoglobulin like receptor, two Ig domains and short cytoplasmic tail 4 (gene/pseudogene))
- KIR2DS5 (killer cell immunoglobulin like receptor, two Ig domains and short cytoplasmic tail 5)
- KIR3DL1 (killer cell immunoglobulin like receptor, three Ig domains and long cytoplasmic tail 1)
- KIR3DL2 (killer cell immunoglobulin like receptor, three Ig domains and long cytoplasmic tail 2)
- KIR3DL3 (killer cell immunoglobulin like receptor, three Ig domains and long cytoplasmic tail 3)
- KIR3DP1 (killer cell immunoglobulin like receptor, three Ig domains pseudogene 1)
- KIR3DS1 (killer cell immunoglobulin like receptor, three Ig domains and short cytoplasmic tail 1)
- MEFV (MEFV innate immunity regulator, pyrin)
- TNFRSF1A (TNF receptor superfamily member 1A)
- VEGFA (vascular endothelial growth factor A)
